Organism: Homo sapiens
Source: DIANA-TarBase v9 (part 2 of 2)

Targets supported by HITS-CLIP, continued:
SCAI, SCAMP3, SCAP, SCCPDH, SCD5, SCFD1, SCG5, SCHIP1, SCIN, SCML2, SCN1B, SCN2A, SCN8A, SCO1, SCRIB, SCYL2, SDAD1, SDC2, SDC3, SDE2, SDHA, SDHB, SDR39U1, SEC13, SEC16A,
SEC22A, SEC22B, SEC23B, SEC23IP, SEC24C, SEC31A, SEC61A2, SEC62, SEC63, SECISBP2, SELENOS, SEMA3C, SEMA4A, SEMA4G, SEMA5A, SEMA5B, SEMA6A, SENP1, SENP6, SEPHS1, SEPHS2, SEPTIN11, SEPTIN3, SEPTIN7, SEPTIN9,
SERGEF, SERINC1, SERP1, SERPINB1, SERPINE2, SERPINH1, SERPINI1, SERTAD3, SESN1, SESN3, SET, SETBP1, SETD1B, SETD2, SETD3, SETDB1, SETX, SEZ6, SEZ6L, SF3A3, SF3B1, SF3B3, SFMBT1, SFRP2, SFXN1,
SFXN2, SFXN3, SGIP1, SGO1, SGSM2, SGTB, SH2D4A, SH3BP1, SH3BP4, SH3GLB1, SH3KBP1, SH3RF1, SHANK2, SHH, SHISAL1, SHOC2, SHPRH, SHROOM3, SIAE, SIAH2, SIDT1, SIKE1, SIMC1, SIN3A, SIPA1L3,
SIRT1, SIX1, SIX4, SIX5, SKI, SKIDA1, SKIL, SKP1, SKP2, SLAIN2, SLC10A3, SLC10A5, SLC12A2, SLC16A13, SLC16A4, SLC16A7, SLC16A9, SLC17A6, SLC19A1, SLC1A2, SLC1A3, SLC20A1, SLC22A23, SLC23A2, SLC25A1,
SLC25A13, SLC25A16, SLC25A23, SLC25A24, SLC25A28, SLC25A32, SLC25A36, SLC25A44, SLC25A46, SLC26A2, SLC29A1, SLC29A2, SLC2A13, SLC30A5, SLC30A6, SLC30A7, SLC35A3, SLC35A4, SLC35B2, SLC35B3, SLC35B4, SLC35D2, SLC35D2-HSD17B3, SLC35F1, SLC35F3,
SLC35F5, SLC35G2, SLC36A4, SLC37A3, SLC38A1, SLC38A11, SLC38A4, SLC38A9, SLC39A1, SLC3A2, SLC41A2, SLC44A5, SLC45A4, SLC46A3, SLC4A10, SLC4A2, SLC4A8, SLC5A3, SLC5A6, SLC61A1, SLC6A11, SLC6A14, SLC6A15, SLC6A8, SLC6A9,
SLC71A2, SLC7A1, SLC7A2, SLC7A6, SLC7A8, SLC9A2, SLC9A6, SLCO3A1, SLCO5A1, SLF1, SLF2, SLFN5, SLITRK4, SLITRK5, SLU7, SMAD2, SMAD3, SMAD4, SMAD9, SMAP1, SMARCA1, SMARCA4, SMARCA5, SMARCAD1, SMARCC1,
SMARCD2, SMARCE1, SMC2, SMC4, SMC5, SMCHD1, SMCO4, SMIM12, SMIM14, SMN1, SMN2, SMPD3, SMU1, SMURF1, SMURF2, SMYD4, SNAP91, SNAPC1, SNF8, SNRNP200, SNRNP27, SNRPB, SNTB2, SNU13, SNX10,
SNX12, SNX16, SNX19, SNX25, SNX3, SNX30, SNX4, SNX5, SNX7, SOAT1, SOCS1, SOCS5, SOCS7, SORBS1, SORBS2, SORT1, SOS1, SOS2, SOX11, SOX3, SOX5, SOX6, SP140L, SP2, SP4,
SPAG1, SPAG9, SPAST, SPATS2, SPATS2L, SPCS2, SPCS3, SPECC1L, SPECC1L-ADORA2A, SPEN, SPG11, SPHKAP, SPIDR, SPIN1, SPIN4, SPINT1, SPIRE1, SPOP, SPOPL, SPPL3, SPRED2, SPRING1, SPRY1, SPTAN1, SPTBN4,
SPTLC1, SPTLC2, SQLE, SREBF2, SREK1, SRF, SRGAP2, SRGAP3, SRP68, SRP9, SRPK1, SRR, SRRM1, SRRM2, SRSF1, SRSF10, SRSF11, SRSF2, SRSF3, SRSF4, SRSF8, SRSF9, SS18L2, SSBP2, SSH2,
SSR3, SSR4, SSRP1, SSX2IP, ST18, ST3GAL5, ST3GAL6, ST6GAL2, ST6GALNAC3, ST6GALNAC5, ST6GALNAC6-1, ST7, ST7L, ST8SIA2, ST8SIA3, STAC2, STAG1, STAM, STAM2, STARD10, STARD13, STARD3NL, STARD4, STARD7, STAT1,
STAT3, STAT5B, STAT6, STAU2, STC2, STEEP1, STIL, STIP1, STK17A, STK17B, STK24, STK25, STK32B, STK36, STK38, STK39, STK4, STMN1, STMN2, STON2, STOX2, STRBP, STRN, STT3A, STT3B,
STX16-NPEPL1, STX1B, STX6, STXBP3, STXBP5, STXBP5L, STYK1, STYX, SUCO, SUDS3, SUFU, SUGP1, SUGP2, SULF2, SUMF2, SUN1, SUOX, SUPV3L1, SURF4, SUSD6, SUZ12, SVEP1, SYAP1, SYBU, SYCP2,
SYN2, SYNE1, SYNE2, SYNGR3, SYNJ1, SYNJ2BP, SYNPR, SYNRG, SYT1, SYT16, SYT17, SYT4, SYT5, SYTL2, TAB3, TACC1, TACC2, TADA1, TAF1, TAF10, TAF11, TAF2, TAF3, TAF4, TAF4B,
TAF5, TAF5L, TANC1, TANC2, TANGO2, TAOK3, TAPT1, TARBP2, TAS2R19, TASOR, TAX1BP1, TBC1D1, TBC1D10B, TBC1D12, TBC1D14, TBC1D15, TBC1D16, TBC1D20, TBC1D25, TBC1D30, TBC1D31, TBC1D4, TBCD, TBCE, TBCEL,
TBCK, TBK1, TBL1X, TBL3, TBP, TBPL1, TBR1, TCEA1, TCEAL4, TCEAL9, TCF12, TCF25, TCF7L1, TCF7L2, TCFL5, TCOF1, TCP11L1, TCP11L2, TDG, TDRD9, TDRP, TEAD1, TECPR2, TEN1, TENM2,
TENM3, TENT5C, TES, TESK1, TET1, TET3, TEX30, TFAM, TFAP2C, TFCP2L1, TGFA, TGFB2, TGFBR2, TGFBR3, TGFBRAP1, TGIF1, TGIF2-RAB5IF, TGS1, THADA, THAP10, THAP12, THAP2, THAP4, THEM4, THEMIS,
THOC2, THOC6, THRA, THRAP3, THSD7A, THUMPD1, THUMPD3, TIA1, TIAL1, TIAM1, TIAM2, TICAM2, TIMELESS, TIMM21, TIMM8B, TIMP3, TINAGL1, TIPARP, TIPRL, TJP1, TK2, TKTL1, TLCD4, TLCD4-RWDD3, TLE1,
TLE2, TLE3, TLE5, TLN1, TLN2, TM2D1, TM9SF1, TM9SF2, TM9SF4, TMBIM4, TMC7, TMCO6, TMED2, TMED4, TMED7, TMED7-TICAM2, TMED9, TMEFF1, TMEM102, TMEM106B, TMEM108, TMEM120B, TMEM126A, TMEM126B, TMEM131L,
TMEM132B, TMEM132D, TMEM134, TMEM145, TMEM150C, TMEM154, TMEM158, TMEM161B, TMEM163, TMEM164, TMEM168, TMEM178B, TMEM183A, TMEM185B, TMEM196, TMEM200A, TMEM200B, TMEM200C, TMEM237, TMEM243, TMEM245, TMEM248, TMEM256-PLSCR3, TMEM263, TMEM33,
TMEM39A, TMEM41B, TMEM43, TMEM50A, TMEM50B, TMEM59, TMEM60, TMEM65, TMEM69, TMEM87B, TMEM9, TMEM94, TMOD2, TMOD3, TMTC1, TMTC2, TMTC3, TMTC4, TMUB1, TMUB2, TMX1, TMX4, TNKS2, TNPO1, TNPO2,
TNPO3, TNR, TNRC6B, TNXB, TOB1, TOM1L1, TOMM34, TOMM5, TONSL, TOP1, TOP2A, TOP2B, TOPORS, TOR1A, TOX4, TP53BP1, TP53INP2, TPP2, TPRG1L, TRA2B, TRAF3, TRAF6, TRAK2, TRAM1, TRANK1,
TRAPPC11, TRAPPC13, TRERF1, TRIB3, TRIM16, TRIM24, TRIM27, TRIM36, TRIM37, TRIM39, TRIM39-RPP21, TRIM46, TRIM59, TRIM59-IFT80, TRIM9, TRIO, TRMT5, TROAP, TRPC1, TRPC4, TRPC5, TRPM7, TRPV2, TRRAP, TSC2,
TSC22D1, TSC22D2, TSC22D3, TSFM, TSHZ1, TSLIG2, TSLIG3B, TSNAX, TSPAN13, TSPAN14, TSPAN3, TSPAN6, TSPAN7, TSPYL2, TSPYL5, TSR3, TTBK1, TTBK2, TTC19, TTC21B, TTC27, TTC28, TTC3, TTC39A, TTC39B,
TTC7B, TTC8, TTC9, TTF2, TTI1, TTK, TTL, TTLL1, TTLL4, TTLL7, TTN, TTPAL, TUBA1A, TUBGCP3, TUBGCP4, TUFM, TUG1, TULP4, TUT7, TWF1, TWSG1, TXLNA, TXNDC12, TXNDC5, TXNL1,
TYRO3, TYW1, TYW3, UBA1, UBA3, UBA6, UBAC2, UBAP1, UBAP2, UBAP2L, UBE2D1, UBE2E1, UBE2G1, UBE2J1, UBE2L3, UBE2N, UBE2Q2, UBE2V1, UBE2Z, UBE3A, UBE3B, UBE3C, UBE4B, UBL3, UBL4A,
UBN1, UBP1, UBQLN2, UBQLN4, UBR1, UBR2, UBR5, UBXN7, UCHL3, UCHL5, UCK2, UFL1, UFM1, UGDH, UGGT1, UGP2, UGT8, UHMK1, UHRF2, UIMC1, UNC119B, UNC13B, UNC13C, UNC50, UNC5D,
UNK, UQCRFS1, URI1, USF3, USP1, USP10, USP11, USP16, USP19, USP21, USP24, USP25, USP28, USP3, USP33, USP34, USP35, USP38, USP40, USP42, USP45, USP47, USP49, USP53, USP54,
USP7, USP9X, USP9Y, UST, UTP14C, UTP15, UTP20, UTP3, UTRN, UTY, UVRAG, UVSSA, VAMP2, VAMP4, VAMP7, VANGL1, VAPA, VAPB, VASH2, VASP, VAT1, VAV2, VCAN, VCP, VCPIP1,
VDAC2, VEGFC, VEZF1, VIM, VIRMA, VKORC1L1, VMA21, VMP1, VPS11, VPS13A, VPS13B, VPS13C, VPS13D, VPS26B, VPS35, VPS37A, VPS39, VPS50, VPS54, VPS72, VPS8, VSTM2A, VTA1, VWA5A, VWA8,
VWF, WAC, WAPL, WASF1, WASHC4, WASHC5, WASL, WBP1, WBP11, WBP2, WBP4, WDCP, WDFY3, WDHD1, WDR1, WDR20, WDR26, WDR35, WDR36, WDR43, WDR45B, WDR46, WDR48, WDR5, WDR5B,
WDR6, WDR7, WDR70, WDR73, WDR76, WDR77, WDR83OS, WEE1, WFS1, WIF1, WIPF1, WIPF2, WLS, WNK3, WNT5A, WRAP73, WSB1, WTAP, WWC1, WWC2, WWP1, XIAP, XPC, XPO5, XPO6,
XPOT, XPR1, XRCC2, XRCC6, XRN1, XRN2, XTBD1, YAP1, YBX3, YEATS2, YIF1B, YIPF3, YIPF4, YIPF5, YKT6, YLPM1, YME1L1, YTHDC1, YTHDC2, YTHDF2, YWHAB, YWHAH, YWHAQ, YWHAZ, YY1,
ZBED4, ZBED6, ZBED8L, ZBTB10, ZBTB11, ZBTB24, ZBTB33, ZBTB34, ZBTB37, ZBTB39, ZBTB41, ZBTB48, ZBTB5, ZBTB6, ZBTB7A, ZBTB7B, ZBTB7C, ZC3H11A, ZC3H13, ZC3H15, ZC3H6, ZC3H7B, ZCCHC10, ZCCHC9, ZDHHC17,
ZDHHC2, ZDHHC20, ZDHHC21, ZDHHC23, ZDHHC5, ZDHHC7, ZDHHC8, ZDHHC9, ZEB2, ZFAND3, ZFAND4, ZFAND5, ZFHX2, ZFHX3, ZFHX4, ZFP1, ZFP14, ZFP3, ZFP36, ZFP36L2, ZFP91, ZFR, ZFTA, ZFX, ZFY,
ZFYVE1, ZFYVE16, ZFYVE9, ZHX1, ZHX2, ZIC2, ZKSCAN1, ZKSCAN2, ZKSCAN8, ZMIZ1, ZMIZ2, ZMYM2, ZMYM4, ZMYM5, ZMYM6, ZMYND11, ZNF12, ZNF134, ZNF143, ZNF223, ZNF230, ZNF236, ZNF25, ZNF260, ZNF275,
ZNF280B, ZNF280C, ZNF280D, ZNF281, ZNF292, ZNF304, ZNF318, ZNF32, ZNF337, ZNF341, ZNF365, ZNF383, ZNF407, ZNF408, ZNF431, ZNF469, ZNF470, ZNF483, ZNF507, ZNF512, ZNF518B, ZNF532, ZNF540, ZNF562, ZNF574,
ZNF585B, ZNF592, ZNF606, ZNF607, ZNF608, ZNF609, ZNF652, ZNF664, ZNF670, ZNF684, ZNF697, ZNF704, ZNF711, ZNF736, ZNF738, ZNF770, ZNF776, ZNF778, ZNF780A, ZNF800, ZNF804A, ZNF805, ZNF808, ZNHIT6, ZNRF1,
ZSCAN29, ZSWIM1, ZSWIM6, ZXDA, ZYG11B, ZZZ3

Targets supported by HITS-CLIP, Luciferase Reporter Assay (3):
ACVR2B, DNMT3A, RBX1

Targets supported by HITS-CLIP, Luciferase Reporter Assay, PAR-CLIP, Western Blot (1):
ITSN1

Targets supported by HITS-CLIP, Luciferase Reporter Assay, qCLASH, qPCR (1):
RAC1

Targets supported by HITS-CLIP, Luciferase Reporter Assay, qPCR (5):
- CDH2 (cadherin 2)
- HBEGF (heparin binding EGF like growth factor)
- IGF1R (insulin like growth factor 1 receptor)
- PTPN12 (protein tyrosine phosphatase non-receptor type 12)
- PTPN13 (protein tyrosine phosphatase non-receptor type 13)

Targets supported by HITS-CLIP, Microarrays (87):
MYC SLC4A11 ALDH1A3 CCN2 MEF2C FBXO42 ZBTB44 GABRA1 PODXL SCG2 SLC1A1 STK3 ROBO1 LARP6 ECM1 KLHL24 MFGE8 NOCT CAVIN1 CBX6 MAN2A1 PMEPA1 SAMD4B PARP8 CTPS1
SLC4A7 MAST2 CELSR2 SRGAP1 CAMSAP2 MEX3B ADRB2 GPX8 FLRT3 MIMS2 NAA30 PTGS2 PITPNC1 SCYL3 EVI5L EOGT KLK6 NALF1 ANAPC7 ACSL1 FJX1 HSPA9 SLC30A1 CTSL ZNF462
MAPRE3 PGM2L1 MEST RBMS1 TGFBR1 SGK1 PPFIBP1 PERP ICE1 DUSP5 AHNAK2 CPOX NAMPT CCDC91 PCOLCE2 HSP90AA1 MYEF2 ZBED8 STX2 OTUD3 SLX4IP FZD6 GPR137B CNN3 NOM1
SLC2A1 PALLD MANEA IER3IP1 MAP4K5 SCRN1 RAP2C BZW2 BMPR2 IRF2BPL CD83 EIF3CL

Targets supported by HITS-CLIP, Microarrays, PAR-CLIP (12):
POMK, GALNT1, CDC27, CAV1, EMP1, TLK1, MAP3K2, SEC24A, ZNF503, RANBP2, ERGIC2, TAOK1

Targets supported by HITS-CLIP, Microarrays, qCLASH (4):
- SSH1 (slingshot protein phosphatase 1)
- TRAPPC10 (trafficking protein particle complex subunit 10)
- FOSL2 (FOS like 2, AP-1 transcription factor subunit)
- EGR1 (early growth response 1)

Targets supported by HITS-CLIP, PAR-CLIP (534):
G3BP1, SMG1, SEC23A, ZNF282, MAP4K4, WDR33, RAB11FIP2, ARL6IP1, LRPPRC, MAP3K5, ATP6V1D, NUP205, FAM222B, CTTNBP2NL, CIAO2B, SDCBP, CHD7, GOLPH3, UBE2R2, WDR44, UBXN4, CNIH1, ZFAND6, SYPL1, REV3L,
FNIP2, TRIM33, SLC30A9, EIF1, NAT10, MED13L, YTHDF3, DDIT4, TTLL5, ATP6V1A, HNRNPM, USPL1, TPD52L2, NSF, RACK1, COPS2, UBE2B, KHSRP, NBEA, COPS3, CCT5, MTOR, ATIC, PRTG, FAM3C,
CABLES1, FHIP1B, CALM2, RGS2, BRWD1, TM2D3, ATP6V1C1, ZC3H12C, YOD1, FAM107B, SPRED1, ADD1, SH3PXD2A, BCL9L, PCNX1, KDM5B, DDX6, ATP11C, TRIM2, ZNF148, PEX26, INPP4A, BUB3, ARPP19, SLC39A6,
SLBP, NUP210, CNOT6, NFKB2, ZNF264, HEG1, ASCC3, RAN, CTNNB1, TRAPPC8, FBXO30, BPTF, SECISBP2L, TEX10, UBR4, TM9SF3, SDC4, GON4L, FYCO1, ACVR2A, UBQLN1, KIF11, PSME3, ASAP1, G2E3,
CREB3L4, ILF3, KPNA6, AFF4, TASOR2, MAN2A2, PRKDC, CFAP97, ERBIN, STRN4, VAMP3, GRSF1, NSD1, ARID2, MAP7D1, FERMT2, HUWE1, TRPS1, TMED8, VARS1, CASD1, QSER1, ZBTB18, CLCN3, MLLT10,
FHIP2A, CDC20, SLC35A2, ITPRID2, RICTOR, TOR1AIP1, GLCCI1, PCM1, PHTF2, SETD5, MIDEAS, NOAZFP, PCCA, HERPUD1, SAFB, YPEL2, LNPEP, SP3, NDUFAB1, OLFM1, STX16, FBXO28, IL6ST, CAMSAP1, PRRC2A,
LYPLA1, HOOK3, HMBOX1, CALM1, YWHAG, KRTCAP2, TMED5, ATF7, PLEKHA3, SORL1, TRIB1, MSL2, PEA15, RRAS2, CEBPG, MRPS30, EXOC1, DSTYK, PHF20, KBTBD2, PROSER1, LDLR, ARID1A, NMB, LRRC8D,
NUP153, ZNF791, CCT2, AP1G1, SYNCRIP, FKBP3, USP14, MAFG, GNE, ZNF644, CCNG1, USP48, LGR4, MTPN, MINDY2, NLN, USP32, RABGGTB, MKI67, NAGK, ZFC3H1, DHX9, ANKRD12, BBX, JARID2,
MAPRE1, ATMIN, SINHCAF, COX11, FXR2, SIK3, CCNT1, LCLAT1, TRIM44, SLC71A1, RAB14, STK38L, USP15, AGO1, ANKRD13C, VPS25, CERS6, PAFAH1B1, FBL, PHF20L1, ARHGAP5, EFTUD2, OSBPL3, KHNYN, CMTM6,
TRAM2, STRN3, BCOR, EIF4A2, POGZ, LRRC8B, FNIP1, FAM135A, RCOR1, RUNDC1, CREBBP, EID1, HNRNPK, CDK6, CHD9, GLTP, DMTF1, UBR7, RUVBL1, LANCL1, ANO6, RALGAPB, MYNN, ANKIB1, USP8,
KDM7A, LUZP1, LUC7L2, REEP5, SAMTOR, LAMB2, RUNX3, ACTB, EPC1, EEF2, PICALM, TPR, PRKAA1, BICD2, UBE2W, SF1, CHD8, PIK3CA, HOXB3, TNKS, INO80D, IARS1, CAPZA1, MSH6, RLIM,
TRMT10C, DHX33, ATF2, DESI2, MAP4, PPP2R2A, YWHAE, ENAH, TMEM181, ZSWIM3, PRDM10, APOO, RBM26, CCAR2, ADCY6, CFL2, TJAP1, CENPF, FAM199X, SLC39A9, BTBD7, STRADA, PAIP2, LEMD3, RDH10,
MIEF1, TOPBP1, HNRNPL, FGF2, NCOA3, MCCC1, KLHL11, USP44, TRUB1, ATOSA, MAP3K1, KPNB1, FRS2, EXOC2, SPTBN1, TUBA4A, TNRC6C, ANP32B, CCNB1, USP6NL, AAK1, CORO1C, FANCD2, ZNF106, NUFIP2,
HNRNPA0, RAD21, ANGEL2, GUF1, STIM2, ARL6IP5, ZMYM3, ARF1, SOD1, MARK2, RBBP7, UBA2, ZBTB20, CDKAL1, ARL14EP, HBP1, LCOR, POU2F1, EIF5AL1, SAMD8, CTNNA1, GSPT1, POGK, BTF3L4, NUDT15,
USP37, NSL1, CCND2, BTAF1, WDR53, CCNT2, GIGYF1, GNB1, SAP130, ACTG1, TRIP12, RPS6KA5, TRIM8, FMR1, DUSP16, TRIP11, UBLCP1, MEF2A, DCUN1D3, CDC23, PRPS1, TTC17, SPTY2D1, CLSTN1, SLC10A7,
ERLIN1, HMGCS1, KRIT1, MRPL10, SMARCA2, ZNF680, DPYSL3, DLC1, NAA15, NRAS, CELSR3, BIRC5, LOC128125822, OGA, GATAD2B, SCAMP1, RYBP, PAN3, SEC24B, EXTL2, EPC2, PRKAR1A, HERC3, TRAF7, CEMIP2,
PRKD3, TLCD5, EED, GTF3C4, SENP5, DNAJA1, MCM10, UBE2K, GNPNAT1, FADS1, PDK3, UBN2, RABGAP1L, ATL3, PREPL, XRCC5, CILK1, HDHD5, SMAD5, TMEM209, FNDC3B, CTDSPL2, EML4, PAICS, OSTM1,
SOCS4, CD46, RBM39, CLCC1, RTL6, TARDBP, GMFB, BIVM-ERCC5, ANLN, CRKL, MLEC, CPEB4, TXNRD1, TBL1XR1, KLHL15, AHSA1, MRFAP1L1, ENSG00000251357, NEDD4L, RFX7, TRAPPC1, SLC38A2, MID1IP1, NAA50, RNF139,
CKAP2, EMSY, SELENOF, SMCR8, KCTD20, CDK2, SLC16A6, HIF1A, BLTP3A, AIMP1, KANSL1, RECQL, NEK7, KIF18B, CPA4, RPL7L1, KLHL9, H2AC20, WDR59, XPO7, NAP1L1, NAB1, TRIP6, WNK1, ZNF639,
CSDE1, MAML1, RBM15, PLEKHF2, ENC1, NOL4L, RNF114, ITGB8, TMEM38B, SS18, MAP1B, MYCBP, TP53INP1, SUGT1, PDE7A, BRAF, EFR3A, XPO1, ZCCHC2, VSIG10, EAF1, RBFOX2, RARS1, UBTD2, SGPP2,
CYP7B1, DHX15, ATG12, PHIP, SP1, FOXN2, IRS2, KATNBL1, NEMF, TTLL11, BMI1, KDM3A, DMD, NELFE, ZNF516, PPP6C, BRD4, NET1, BLOC1S4, CSRNP2, PPP4R3B, MBNL1, RNF10, YTHDF1, DPP8,
SPRY4, KPNA1, KEAP1, FDFT1, TMEM167B, UGCG, TMEM167A, ITPR2, RAB39A

Targets supported by HITS-CLIP, PAR-CLIP, qCLASH (46):
- ACTR8 (actin related protein 8)
- AGO2 (argonaute RISC catalytic component 2)
- ARIH1 (ariadne RBR E3 ubiquitin protein ligase 1)
- ATP2A2 (ATPase sarcoplasmic/endoplasmic reticulum Ca2+ transporting 2)
- ATP6V1B2 (ATPase H+ transporting V1 subunit B2)
- BIRC6 (baculoviral IAP repeat containing 6)
- CCNJ (cyclin J)
- CD164 (CD164 molecule)
- CDV3 (CDV3 homolog)
- CHCHD2 (coiled-coil-helix-coiled-coil-helix domain containing 2)
- CHD4 (chromodomain helicase DNA binding protein 4)
- CLCN5 (Cl-/H+ antiporter 5)
- CLPX (caseinolytic mitochondrial matrix peptidase chaperone subunit X)
- CLTC (clathrin heavy chain)
- DGKH (diacylglycerol kinase eta)
- DUSP1 (dual specificity phosphatase 1)
- EIF5A (eukaryotic translation initiation factor 5A)
- GOT2 (glutamic-oxaloacetic transaminase 2)
- HACD3 (3-hydroxyacyl-CoA dehydratase 3)
- HIF1AN (hypoxia inducible factor 1 subunit alpha inhibitor)
- INTS1 (integrator complex subunit 1)
- KIF5B (kinesin family member 5B)
- KMT2C (lysine methyltransferase 2C)
- LCMT2 (leucine carboxyl methyltransferase 2)
- MAT2A (methionine adenosyltransferase 2A)
- MCM3 (minichromosome maintenance complex component 3)
- MRPL1 (mitochondrial ribosomal protein L1)
- MYB (MYB proto-oncogene, transcription factor)
- MYG1 (MYG1 exonuclease)
- NUCKS1 (nuclear casein kinase and cyclin dependent kinase substrate 1)
- PFKL (phosphofructokinase, liver type)
- PLEC (plectin)
- POLR2B (RNA polymerase II subunit B)
- RHEB (Ras homolog, mTORC1 binding)
- RPL5 (ribosomal protein L5)
- RPS3 (ribosomal protein S3)
- SLC2A3 (solute carrier family 2 member 3)
- SLC44A1 (solute carrier family 44 member 1)
- SLK (STE20 like kinase)
- SRM (spermidine synthase)
- SRPRA (SRP receptor subunit alpha)
- STX12 (syntaxin 12)
- THBS1 (thrombospondin 1)
- U2SURP (U2 snRNP associated SURP domain containing)
- WDFY1 (WD repeat and FYVE domain containing 1)
- ZCCHC14 (zinc finger CCHC-type containing 14)

Targets supported by HITS-CLIP, qCLASH (146):
ABCC5 ACTR3B AHCYL2 AKIRIN1 ALCAM ANKFY1 ATE1 ATG2B ATP1A1 ATP2C1 B3GALNT2 BARD1 BTG2 CAND1 CCND1 CCT6A CD44 CDK13 CENPU COL4A1 COPA CSNK1A1 CYTH3 DHX40 DOCK1
EEF1A1 EIF3M EIF4E EIF4G1 EIF4G2 ERF ERGIC3 EXOC5 FAM120A FAM91A1 FAT1 FOS FUS GAD1 GALNT7 GCN1 GLUD1 GMDS GMPS GNAI3 GOLGA2 H2BC4 HDAC1 HNRNPA2B1 HNRNPDL
HPS3 IQGAP1 ITPKB ITPR3 KHDRBS3 KMT2A LAMC1 LEPROT LIPH LMNB1 LOC112694756 LRIG1 MACF1 MAN1B1 MARCHF6 MDM2 MT-ND5 MTRR MYBL1 MYRF NAV2 NBEAL2 NCAPD3 NECTIN3 NF1
NFIA NFX1 NOMO1 NSUN3 P3H1 PABPC4 PANK3 PAPOLA PHLDA1 PHLPP1 PI4KA PIGN POLR1A PPP1CC PPP1R12A PPP1R14B PPP2CB PPP4R1 PPT1 PPTC7 PRR12 PSMD2 PSMD7 PSMD8 PYGB
QARS1 RALGAPA2 RASA1 RHPN2 RNASEH1 RNF103 RNF43 RNPS1 SART3 SCD SCP2 SDC1 SDHC SEH1L SERBP1 SEZ6L2 SFT2D2 SHCBP1 SIK1 SLC19A2 SLC25A3 SLC7A11 SLTM SNTB1 SNX27
SNX29 SOX4 SPRYD3 SRP72 STRAP SUMO2 TBC1D23 TENT4B TF TKFC TMF1 TOMM20 TRAF4 TRIM23 TRIM28 TTYH3 TUBB4B U2AF2 UBR3 WDR62 ZNF180

Targets supported by Luciferase Reporter Assay, qPCR (2):
SOCS2 ITGA9

Targets supported by Microarrays (244):
TRNT1, ADORA2B, CAV2, HADHA, S100A3, NKIRAS2, TESC, NABP2, LPA, MARCHF3, S100A2, KRT222, RNASEH2B, WDR72, TNC, PHOSPHO1, DAB2, ASB6, GJB5, MGAT4B, SMC6, CLMB, ABLIM2, SLC30A10, RIOK2,
RHOD, SFPQ, IL22RA1, GALC, MMP28, MXRA5, SLC67A2, ADM, SLC4A1AP, SOX1, KLC4, PLEKHG2, DCAF4L2, CARD11, PACSIN3, ADGRF1, POLG2, LTBP4, GJB6, MYOM3, ELF5, RELL1, SNN, CEACAM5, HOXD10,
DBNDD1, PPP3CA-DT, PLAAT3, FOXC2, PELI2, MALT1, DUSP3, UGT1A6, HOMER1, TMEM132A, PRSS27, PRSS23, HECA, EREG, RENBP, PCED1B, FRG1, CA13, CLEC3A, ERVMER34-1, ZNF140, POGLUT2, MLPH, USP13, INPP4B,
ZNF185, ZFP37, IDUA, ADARB1, NOX4, A4GALT, FUT8, TMEM47, DOT1L, PID1, TGFBI, SLC39A10, UCHL1, AGA, GABPB1, RNPC3, MSLN, CAP2, UGT1A7, NRDE2, CXCL16, CDKN2B, KRT20, BTC, BMP4,
SEMG1, NOTCH3, TC2N, TRPM6, GPSM1, SOCS3, DUSP14, ZC2HC1A, KRT17, VGLL2, STMN4, SLCO1B3, BIN3, NES, LINGO1, NUS1, TMEM144, GFOD2, PHACTR3, PSG1, H2AC7, METTL9, ATP10B, PEX14, CYP4V2,
TCN2, GALNT6, SLC22A3, CXCL1, C4BPB, RCAN2, PPFIBP2, ST3GAL2, CDR2L, CCN1, EPHX4, GAD2, ATP8A1, TMEM117, ST6GAL1, TUBB3, TOX3, CX3CL1, GABARAP, PDP2, TM4SF1, MAP3K6, PIP4P2, DEFB1, POT1,
SAMD9, LAX1, SIRAL2, TFPI, KRABD4, SIPA1L1, C10orf88, DYNLT3, RUNX1, CHRM3, MFAP1, PTH, SOSTDC1, ABTB1, THAP6, SEMA4F, ZNF860, TMEM170B, GALR2, CXCL8, CIDEC, CTIF, DSE, UBASH3B, LRRC49,
SH3PXD2B, AXL, CAVIN3, ALDH3B1, LOC100288637, TIMP2, BBS7, PIGX, SLC7A6OS, ANXA1, SFTA2, SLC7A7, PFKFB4, HOXD11, CYP1B1, KLF10, ANKRD1, RBM43, FXN, LBH, GPHRB, PEX39, ZNF24, ANXA3, SPATA20,
CXCL10, STX3, PRDM1, RGCC, CEACAM6, RTN4R, PMF1, LAMC2, KRT81, TELO2, GBP1, PLA2G10, IRS4, MILR1, NRBF2, ORM1, TMEM151A, EIF4EBP1, SERPINB5, TNFAIP8, RPS4Y1, PAX8, NMNAT3, IFIT5, CXCR2,
HLA-C, MMP7, ZSCAN31, KRT14, PCSK5, KRT80, DSG3, CCL20, PRSS12, SELENOP, ZFP36L1, MBOAT2, DHRS9, AFAP1L2, FZD2, SLC25A12, TIPIN, CYSRT1, DRAM1

Targets supported by Microarrays, PAR-CLIP (8):
ARL5B BMP2 CDK5R1 HOXA3 MEX3C MIB1 RNF25 SUMO1

Targets supported by Microarrays, qCLASH (4):
- ANO1 (anoctamin 1)
- CRTC2 (CREB regulated transcription coactivator 2)
- RRM2B (ribonucleotide reductase regulatory TP53 inducible subunit M2B)
- ARMC8 (armadillo repeat containing 8)

Targets supported by PAR-CLIP (263):
AAR2, ACADM, ADCK2, ADCY7, AFG3L2, AHR, AK3, ANGEL1, ANKS6, AP2M1, ARCN1, AURKA, B4GALT1, BBS4, BCL9, BCLAF3, BNC2, BNIP1, BPNT2, C12orf76, C15orf40, C16orf95, C22orf39, C2orf69, CALD1,
CAMTA2, CARD8, CCT7, CD48, CECR2, CENPK, CERKL, CFAP20DC, CGAS, CHRNB3, CLK2, CPNE3, CRK, CSNK1D, CTDNEP1, CTDSP1, CYB5R4, DCAF12, DDHD1, DDX21, DDX47, DDX53, DENND2A, DENND4B, DHX34,
DIPK1A, DMAC2, DNAJB12, DNAJB4, DONSON, DUSP11, DYNLT1, E2F7, EDEM3, EEIG1, EGR2, EIF1AY, EIF3A, EIF4A1, ELK4, ETAA1, EXO1, EXOG, EXOSC2, FAM193A, FIGN, FKBP4, FOXD1, FPGT, FSIP2,
FUCA2, FXR1, GALNTL6, GAN, GAPVD1, GCNT2, GIT1, GLA, GM2A, GON7, GPAT4, GTF2A2, GTF2F2, H2BC9, HACD2, HLA-DQA1, HMGB1, HNRNPAB, HNRNPU, HSPA13, IGF2BP2, IKZF3, IMPDH2, INKA2, INO80E,
IRF2, IRF4, IRF5, IRF8, JAKMIP3, JMJD1C, KIF20B, KLF5, KLHL23, KMT2E, LAGE3, LIN28B, LLPH, LRRC37A, LRRC37A2, LRRN1, LSM12, LZIC, MACROD2, MAPK6, MBD2, MCL1, MCMBP, MKRN2, MMP16,
MOSMO, MPHOSPH6, MR1, MROH8, MRPL20, MT-CO3, MUL1, N4BP2L2, NANP, NFATC2, NFATC2IP, NOP2, NOP58, NR1I2, NSD2, NSMF, NUCLEOLIN, NUDC, NUP62CL, NXT1, OAS2, OLR1, PACSIN2, PARD6B, PARD6G,
PCBD1, PDCL, PDE1A, PFAS, PFN2, PGBD1, PIAS1, PIK3CD, PLOD2, PLPP3, PNPLA6, POLR1D, PPP3R1, PRCC, PRPF3, PSMD5, PTGES3, PXMP4, RAB11FIP1, RABL3, RAD18, RASIP1, RASSF1, RASSF3, RASSF5,
RB1CC1, RBPJ, RCBTB1, RNF111, RNF38, RNF6, RNGTT, RPL13A, RRP9, RSPH3, RWDD2A, S1PR2, SAMD10, SATB2, SDHD, SEC14L1, SEMA7A, SEPTIN2, SHISA5, SIRT5, SLC15A4, SLC25A30, SLC25A5, SLC35A1, SLC36A1,
SLC52A1, SMCO2, SMIM15, SNRNP25, SOD2, SQOR, SREK1IP1, SRGN, STEAP1, STIM1, STRADB, SUPT16H, SYS1, TAF15, TAF7, TBL2, TCF19, TCP1, TFRC, THAP5, TK1, TLE4, TLNRD1, TM7SF3, TMEM35B,
TMEM64, TMEM86A, TMPO, TNRC6A, TPD52, TPX2, TRAK1, TRIM25, TRIM65, TUBA1C, TUBGCP2, TXLNG, UBE2D3, UBE2I, UPF2, USP46, VEZT, WDR37, WDR82, WFDC1, WWTR1, YIPF6, YY1AP1, ZBED11, ZBTB25,
ZBTB43, ZCCHC3, ZNF234, ZNF33A, ZNF37A, ZNF480, ZNF506, ZNF521, ZNF548, ZNF669, ZNF740, ZNF891, ZSCAN25

Targets supported by PAR-CLIP, qCLASH (6):
ACTN4 FASN LIPG RIC1 RPS6 SLC12A7

Targets supported by qCLASH (136):
TVP23B, VHL, KIAA1586, HIC1, ATP5F1E, PFN1, PARP11, JAZF1, CISD2, SLX1A, COX15, ZFPM1, ZNF257, KDM1A, XKR5, MRPL27, JUN, RAB11FIP4, CDK16, PGD, RPP14, GORAB, RCL1, TMC4, MT-ATP6,
ERICH2, NIBAN2, GDF2, CRIM1, PITX1, MT-CO1, FBXO44, TMEM18, DDX3Y, TXNRD2, TMA7, CBX4, VARS2, TOM1L2, GPATCH3, AP1S1, EAPP, CDC25A, STAT5A, RTCB, HMBS, ELOVL6, TUBA1B, PPM1G, NDUFC2,
PRKCSH, PPP1R3G, MLXIP, ATP5F1B, SLMAP, EEF1G, SLC40A1, ZNF766, CNN2, CHPF, EPHA2, SH3RF2, PTOV1, LYZ, KNSTRN, TXNIP, RIMBP3, SERINC5, MINK1, CDS1, TSPYL6, TMEM107, BAX, SMS, CREBL2,
ZYX, ARSD, RPL10A, SMC3, MTSS2, RPLP0, FOXK1, RABAC1, H4C3, ALYREF, RNF169, APMAP, PLCG2, PTPA, EIF3B, ATP6V0E1, SMARCC2, SON, GAPDH, HSD3B7, GARS1, COA7, NDUFA1, MT-CO2, CKMT1B,
ABHD12, HSP90B1, ACTR3C, PPM1D, AMBP, RPS10-NUDT3, HNRNPA1, MED29, ALAS1, ZNF792, IL6R, CCT4, AKR1B10, LRATD2, CTC1, SPNS1, PACS1, MCUB, BTF3, RPS2, FUCA1, PDIA6, CAPN1, KRT18, ATP13A5,
STN1, ABCC2, PRKCA, NSUN5, HSD11B2, MRC2, EIF2AK4, SELENOT, RPUSD4, IGF2R, NSUN2

microRNA: hsa-miR-194-5p
